mix
Homo sapiens, Harmonizome dataset GeneRIF Biological Term Annotations

Set type: biological term
Association: gene-biological term associations from literature-supported statements describing functions of genes
Measurement: association by literature curation

Genes (7):
- CFTR (CF transmembrane conductance regulator)
- CXCL12 (C-X-C motif chemokine ligand 12)
- LPP (LIM domain containing preferred translocation partner in lipoma)
- PALLD (palladin, cytoskeletal associated protein)
- PITPNM3 (PITPNM family member 3)
- RYR2 (ryanodine receptor 2)
- TGFB1 (transforming growth factor beta 1)
